microRNA set: monoatomic cation transmembrane transporter activity (GO:0008324)
Species: Homo sapiens
Database: miEAA, GO Annotations indirect mature

microRNAs (49):
hsa-miR-1233-3p hsa-miR-1273h-5p hsa-miR-1321 hsa-miR-149-3p hsa-miR-1827 hsa-miR-24-3p hsa-miR-30b-3p hsa-miR-30c-1-3p hsa-miR-30c-2-3p hsa-miR-3122 hsa-miR-335-5p hsa-miR-3689a-3p hsa-miR-3689b-3p hsa-miR-3689c hsa-miR-383-3p hsa-miR-3913-5p hsa-miR-3929 hsa-miR-4270 hsa-miR-4441 hsa-miR-4445-3p hsa-miR-4478 hsa-miR-450a-1-3p hsa-miR-4639-3p hsa-miR-4649-3p hsa-miR-4687-5p
hsa-miR-4722-5p hsa-miR-4728-5p hsa-miR-4732-5p hsa-miR-4739 hsa-miR-4756-5p hsa-miR-4768-3p hsa-miR-548al hsa-miR-6513-5p hsa-miR-665 hsa-miR-6754-5p hsa-miR-6779-5p hsa-miR-6780a-5p hsa-miR-6785-5p hsa-miR-6788-5p hsa-miR-6794-3p hsa-miR-6799-5p hsa-miR-6808-5p hsa-miR-6827-5p hsa-miR-6883-5p hsa-miR-6893-5p hsa-miR-7106-5p hsa-miR-7160-5p hsa-miR-887-5p hsa-miR-940
